# miR-987-5p

Organism: Drosophila melanogaster
Source: TargetScan Fly 7.2
Method: predicted from conserved seed matches in 3' UTRs; 8mer sites are usually the strongest, then 7mer-m8 and 7mer-A1

Predicted targets whose best site is 7mer-a1 (113):
- ago (archipelago)
- akirin (akirin)
- AspRS (Aspartyl-tRNA synthetase)
- Atg101 (Autophagy-related 101)
- Atg18a (Autophagy-related 18a)
- beat-IV (beaten path IV)
- Bicra (BRD4 interacting chromatin remodeling complex associated protein)
- bru3 (bruno 3)
- CanA-14F (Calcineurin A at 14F)
- CG10019 (uncharacterized protein)
- CG10492 (uncharacterized protein)
- CG11000 (uncharacterized protein)
- CG11593 (uncharacterized protein)
- CG11760 (uncharacterized protein)
- CG11771 (uncharacterized protein)
- CG12912 (uncharacterized protein)
- CG13631 (uncharacterized protein)
- CG13685 (uncharacterized protein)
- CG13760 (uncharacterized protein)
- CG13995 (uncharacterized protein)
- CG14200 (uncharacterized protein)
- CG14294 (uncharacterized protein)
- CG14435 (uncharacterized protein)
- CG14657 (uncharacterized protein)
- CG15237 (uncharacterized protein)
- CG1764 (uncharacterized protein)
- CG1924 (uncharacterized protein)
- CG2217 (uncharacterized protein)
- CG31638 (uncharacterized protein)
- CG31687 (uncharacterized protein)
- CG31688 (uncharacterized protein)
- CG31689 (uncharacterized protein)
- CG31741 (uncharacterized protein)
- CG31869 (uncharacterized protein)
- CG32121 (uncharacterized protein)
- CG32206 (uncharacterized protein)
- CG32638 (uncharacterized protein)
- CG34234 (uncharacterized protein)
- CG42271 (uncharacterized protein)
- CG42747 (uncharacterized protein)
- CG46280 (uncharacterized protein)
- CG46321 (uncharacterized protein)
- CG46385 (uncharacterized protein)
- CG4751 (uncharacterized protein)
- CG5068 (uncharacterized protein)
- CG5577 (uncharacterized protein)
- CG6870 (uncharacterized protein)
- CG7183 (uncharacterized protein)
- CG7488 (uncharacterized protein)
- CG7492 (uncharacterized protein)
- CG8034 (uncharacterized protein)
- Chd64 (Chd64)
- chic (chickadee)
- cib (ciboulot)
- dally (division abnormally delayed)
- dgt5 (dim gamma-tubulin 5)
- dnc (dunce)
- Dora (Dorado)
- dpy (dumpy)
- DUBAI (Deubiquitinating apoptotic inhibitor)
- Dyro (Dpt-YFP repressor by overexpression)
- eIF3a (eukaryotic translation initiation factor 3 subunit a)
- eIF4EHP (eukaryotic translation initiation factor 4E homologous protein)
- elav (embryonic lethal abnormal vision)
- Ero1L (Endoplasmic reticulum oxidoreductin-1-like)
- fd3F (forkhead domain 3F)
- flap (flapper)
- fmt (fiery mountain)
- fwe (flower)
- fz2 (frizzled 2)
- gce (germ cell-expressed bHLH-PAS)
- gpp (grappa)
- grn (grain)
- gt (giant)
- gukh (GUK-holder)
- Gycbeta100B (Guanylyl cyclase beta-subunit at 100B)
- Hecw (Hecw ubiquitin protein ligase)
- Hel25E (Helicase at 25E)
- Hmt4-20 (Histone methyltransferase 4-20)
- Hr3 (Hormone receptor 3)
- kairos (kairos)
- kek3 (kekkon 3)
- l(3)L1231 (lethal (3) L1231)
- mirr (mirror)
- mthl1 (methuselah-like 1)
- NaCP60E (Na channel protein 60E)
- Oatp30B (Organic anion transporting polypeptide 30B)
- orb2 (orb2)
- Osi24 (Osiris 24)
- Osi7 (Osiris 7)
- Pcl (Polycomblike)
- pen-2 (presenilin enhancer)
- Pfrx (6-phosphofructo-2-kinase)
- Pgant6 (Polypeptide N-Acetylgalactosaminyltransferase 6)
- Pvf1 (PDGF- and VEGF-related factor 1)
- reb (rebuf)
- rec (recombination-defective)
- Rilpl (Rab interacting lysosomal protein like)
- Rrp5 (Ribosomal RNA Processing 5)
- scramb1 (scramblase 1)
- scrt (scratch)
- sd (scalloped)
- Sec24AB (Secretory 24AB)
- Sema1a (Semaphorin 1a)
- Src64B (Src oncogene at 64B)
- tei (teiresias)
- Ten-m (Tenascin major)
- TM9SF2 (Transmembrane 9 superfamily protein member 2)
- TMEM216 (Transmembrane protein 216)
- Toll-6 (Toll-6)
- trio (trio)
- tyf (twenty-four)
- Uch-L5 (Ubiquitin carboxy-terminal hydrolase L5)

Predicted targets whose best site is 7mer-m8 (115):
- Tdg (Thymine DNA glycosylase)
- CG32756 (uncharacterized protein)
- CG14712 (uncharacterized protein)
- CG11811 (uncharacterized protein)
- CG10376 (uncharacterized protein)
- cad (caudal)
- Lrr47 (Leucine-rich repeat 47)
- bug (bunker gear)
- Adsl (Adenylosuccinate lyase)
- PMCA (plasma membrane calcium ATPase)
- CG31855 (uncharacterized protein)
- viaf (viral IAP-associated factor)
- CG10570 (uncharacterized protein)
- Unc-76 (Uncoordinated 76)
- smg (smaug)
- ctp (cut up)
- Trmt6 (tRNA methyltransferase 6 non-catalytic subunit)
- Vha26 (Vacuolar H[+]-ATPase 26kD subunit)
- Gbs-76A (Glycogen binding subunit 76A)
- CG43707 (uncharacterized protein)
- CG12990 (uncharacterized protein)
- Teh1 (tipE homolog 1)
- I-2 (Inhibitor-2)
- Mur2B (Mucin related 2B)
- mamo (maternal gene required for meiosis)
- CG6707 (uncharacterized protein)
- shi (shibire)
- Socs16D (Suppressor of Cytokine Signaling at 16D)
- Naa80 (N(alpha)-acetyltransferase 80)
- Arglu1 (Arginine and glutamate rich 1)
- witty (without maturity)
- CG2812 (uncharacterized protein)
- Uros2 (Uroporphyrinogen III synthase 2)
- Patronin (patronin)
- Syt12 (Synaptotagmin 12)
- CG13229 (uncharacterized protein)
- Tasp1 (Taspase 1)
- Ric (Ras-related protein interacting with calmodulin)
- sqd (squid)
- Prosap (prosap)
- CG18480 (uncharacterized protein)
- Edem2 (ER degradation enhancer, mannosidase alpha-like 2)
- kdn (knockdown)
- CG14082 (uncharacterized protein)
- CG14313 (uncharacterized protein)
- CG3841 (uncharacterized protein)
- Myd88 (Myd88)
- Lip2 (Lipase 2)
- CG9705 (uncharacterized protein)
- RtGEF (Rho-type guanine nucleotide exchange factor)
- Syp (Syncrip)
- bon (bonus)
- jim (jim)
- RpL37A (Ribosomal protein L37A)
- CG11537 (uncharacterized protein)
- Tsp42Ep (Tetraspanin 42Ep)
- PolE4 (DNA polymerase epsilon subunit 4)
- CG11125 (uncharacterized protein)
- CG5953 (uncharacterized protein)
- OtopLa (Otopetrin-like a)
- CG32845 (uncharacterized protein)
- pico (pico)
- CG42540 (uncharacterized protein)
- Aatf (Apoptosis antagonizing transcription factor)
- eRF3 (eukaryotic translation release factor 3)
- CG10055 (uncharacterized protein)
- clos (closca)
- cpx (complexin)
- B52 (B52)
- VGlut (Vesicular glutamate transporter)
- Caper (caper)
- Axud1 (AXIN1 up-regulated 1)
- CG10916 (uncharacterized protein)
- mam (mastermind)
- por (porcupine)
- CG5404 (uncharacterized protein)
- RpS24 (Ribosomal protein S24)
- nAChRalpha1 (nicotinic Acetylcholine Receptor alpha1)
- CG46320 (uncharacterized protein)
- otp (orthopedia)
- futsch (futsch)
- Rrp40 (Ribosomal RNA processing 40)
- CG1648 (uncharacterized protein)
- CG18265 (uncharacterized protein)
- CG5021 (uncharacterized protein)
- CG3760 (uncharacterized protein)
- Ptpmeg2 (Protein tyrosine phosphatase Meg2)
- CG46306 (uncharacterized protein)
- CG5466 (uncharacterized protein)
- Glyp (Glycogen phosphorylase)
- wap (wings apart)
- Mrp5 (Multidrug resistance protein 5)
- hzg (herzog)
- Nin (Ninein)
- Pak (p21-activated kinase)
- CG42502 (uncharacterized protein)
- CG45263 (uncharacterized protein)
- CG4133 (uncharacterized protein)
- sff (sugar-free frosting)
- ASPP (Ankyrin-repeat, SH3-domain, and Proline-rich-region containing Protein)
- vir-1 (virus-induced RNA 1)
- insc (inscuteable)
- CG13004 (uncharacterized protein)
- Ca-beta (Ca2+-channel-protein-beta-subunit)
- beta4GalNAcTA (beta1,4-N-acetylgalactosaminyltransferase A)
- CG9205 (uncharacterized protein)
- mRpL21 (mitochondrial ribosomal protein L21)
- Prm (Paramyosin)
- CG6959 (uncharacterized protein)
- wnd (wallenda)
- CG42340 (uncharacterized protein)
- CG34398 (uncharacterized protein)
- Dyrk3 (Dual-specificity tyrosine phosphorylation-regulated kinase 3)
- aus (argus)
- CG9008 (uncharacterized protein)

Predicted targets whose best site is 8mer (143):
- Galphao (G protein alpha subunit o)
- CG5890 (uncharacterized protein)
- disp (dispatched)
- CG46307 (uncharacterized protein)
- beta-Spec (beta Spectrin)
- Usp15-31 (Ubiquitin specific protease 15/31)
- Afti (Aftiphilin)
- Hk (Hyperkinetic)
- svp (seven up)
- pros (prospero)
- CG7166 (uncharacterized protein)
- wake (wide awake)
- Cip4 (Cdc42-interacting protein 4)
- smog (smog)
- Phs (Phaser)
- Dg (Dystroglycan)
- shep (alan shepard)
- Sap47 (Synapse-associated protein 47kD)
- Ziz (Zizimin)
- dpr12 (defective proboscis extension response 12)
- SH3PX1 (SH3 and PX domain containing 1)
- jus (julius seizure)
- Task6 (TWIK-related acid-sensitive K[+] channel 6)
- Plekhm1 (Pleckstrin homology and RUN domain containing M1)
- GlyT (Glycine transporter)
- CG31751 (uncharacterized protein)
- orb (oo18 RNA-binding protein)
- Ace (Acetylcholine esterase)
- Su(var)2-HP2 (Su(var)2-HP2)
- e(r) (enhancer of rudimentary)
- Rbp6 (RNA-binding protein 6)
- Mob2 (Mob2)
- adp (adipose)
- dyl (dusky-like)
- spg (sponge)
- CG13197 (uncharacterized protein)
- Atg13 (Autophagy-related 13)
- Upf2 (Upf2)
- Nrx-1 (Neurexin 1)
- Tob (Transducer of ERBB2)
- Roc2 (Regulator of cullins 2)
- Epac (Exchange protein directly activated by cAMP)
- CG42450 (uncharacterized protein)
- CG15431 (uncharacterized protein)
- CG8516 (uncharacterized protein)
- by (blistery)
- Rbp (RIM-binding protein)
- Mid1 (Mid1)
- CG30389 (uncharacterized protein)
- shakB (shaking B)
- Rdl (Resistant to dieldrin)
- skl (sickle)
- Nckx30C (Nckx30C)
- mmd (mind-meld)
- chn (charlatan)
- RasGAP1 (Ras GTPase activating protein 1)
- CG18178 (uncharacterized protein)
- APC10 (Anaphase Promoting Complex subunit 10)
- CG15472 (uncharacterized protein)
- Syn2 (Syntrophin-like 2)
- CG7453 (uncharacterized protein)
- AGO1 (Argonaute-1)
- Shawl (Shaw-like)
- CG42534 (uncharacterized protein)
- chinmo (Chronologically inappropriate morphogenesis)
- CG15760 (uncharacterized protein)
- cmpy (crimpy)
- fray (frayed)
- heph (hephaestus)
- cdi (center divider)
- Prosalpha4T2 (Proteasome alpha4 subunit, Testis-specific 2)
- CG42260 (uncharacterized protein)
- Ca-Ma2d (Ca[2+] channel Muscle-specific alpha2/delta subunit)
- dsd (distracted)
- csw (corkscrew)
- Pdp1 (PAR-domain protein 1)
- CG12502 (uncharacterized protein)
- Pde9 (Phosphodiesterase 9)
- CG3036 (uncharacterized protein)
- Galphaq (G protein alpha subunit q)
- UbcE2M (NEDD8-conjugating enzyme UbcE2M)
- msn (misshapen)
- sty (sprouty)
- aPKC (atypical protein kinase C)
- CG32280 (uncharacterized protein)
- qkr54B (quaking related 54B)
- CG13055 (uncharacterized protein)
- Cbp53E (Calbindin 53E)
- Swim (Secreted Wg-interacting molecule)
- CG13784 (uncharacterized protein)
- GluClalpha (Glutamate-gated chloride channel subunit alpha)
- CG7568 (uncharacterized protein)
- Rbfox1 (RNA-binding Fox protein 1)
- Leash (leash)
- CG13293 (uncharacterized protein)
- Vha44 (Vacuolar H[+] ATPase 44kD subunit)
- Orp8 (Oxysterol-binding protein-related protein 8)
- Ubx (Ultrabithorax)
- RhoGAP18B (Rho GTPase activating protein at 18B)
- CG15535 (uncharacterized protein)
- ps (pasilla)
- Pde6 (Phosphodiesterase 6)
- CG14015 (uncharacterized protein)
- egh (egghead)
- CG3104 (uncharacterized protein)
- CG42324 (uncharacterized protein)
- ATbp ((A+T)-stretch binding protein)
- Oct-TyrR (Octopamine-Tyramine receptor)
- Ncoa6 (Nuclear receptor coactivator 6)
- Spred (Sprouty-related protein with EVH-1 domain)
- Agpat1 (1-Acylglycerol-3-phosphate O-acyltransferase 1)
- CG43078 (uncharacterized protein)
- heix (heixuedian)
- Slh (SLY-1 homologous)
- CG17193 (uncharacterized protein)
- Mnn1 (Menin 1)
- flfl (falafel)
- Shal (Shaker cognate l)
- CG32683 (uncharacterized protein)
- CG10384 (uncharacterized protein)
- Dop1R1 (Dopamine 1-like receptor 1)
- Fs(2)Ket (Female sterile (2) Ketel)
- CG12994 (uncharacterized protein)
- CG12402 (uncharacterized protein)
- ham (hamlet)
- Lmx1a (LIM homeobox transcription factor 1 alpha)
- CG2321 (uncharacterized protein)
- piwi (P-element induced wimpy testis)
- sdt (stardust)
- CG11638 (uncharacterized protein)
- CG16779 (uncharacterized protein)
- foi (fear-of-intimacy)
- tmod (tropomodulin)
- CG9577 (uncharacterized protein)
- rogdi (rogdi)
- Hrb27C (Heterogeneous nuclear ribonucleoprotein at 27C)
- Hipk (Homeodomain interacting protein kinase)
- Kif3C (Kinesin family member 3C)
- CG7546 (uncharacterized protein)
- Rab26 (Rab26)
- slmb (supernumerary limbs)
- CG17378 (uncharacterized protein)
- Pkc53E (Protein C kinase 53E)
